Gene list: MP:0003993 abnormal ventral spinal root morphology
Species: Mus musculus
Database: Enrichr library MGI Mammalian Phenotype 2017
Set type: genes associated with a phenotype

Genes (17):
- Lama4 (laminin, alpha 4)
- Cux2 (cut-like homeobox 2)
- Etv1 (ets variant 1)
- Nefl (neurofilament, light polypeptide)
- Scn8a (sodium channel, voltage-gated, type VIII, alpha)
- Nefh (neurofilament, heavy polypeptide)
- Als2 (alsin Rho guanine nucleotide exchange factor)
- Cd86 (CD86 antigen)
- Gan (giant axonal neuropathy)
- Sox10 (SRY (sex determining region Y)-box 10)
- Nefm (neurofilament, medium polypeptide)
- Dock3 (dedicator of cyto-kinesis 3)
- Erbb3 (erb-b2 receptor tyrosine kinase 3)
- Cacna2d2 (calcium channel, voltage-dependent, alpha 2/delta subunit 2)
- Psap (prosaposin)
- Nrg1 (neuregulin 1)
- Agtpbp1 (ATP/GTP binding protein 1)
